kidney epithelium development
Homo sapiens, Harmonizome dataset GO Biological Process Annotations 2023

The process whose specific outcome is the progression of an epithelium in the kidney over time, from its formation to the mature structure. An epithelium is a tissue that covers the internal or external surfaces of an anatomical structure. (Gene Ontology, GO_0072073)

Link: http://amigo.geneontology.org/amigo/term/GO_0072073
Set type: biological process
Association: gene-biological process associations from curated gene annotations
Measurement: association by literature curation

Genes (8):
FGF1 KANK2 OXSR1 PAX2 PAX8 SALL1 WNT7B WT1
